SMTNL2 (Homo sapiens): relations recorded in curated interaction databases

SMTNL2 interacts with APP (BioGRID) [PMID 21832049]; APTX (BioGRID) [PMID 33961781]; CCNA2 (IntAct/BioGRID) [PMID 28514442, 33961781]; CDK2 (IntAct/BioGRID) [PMID 28514442, 33961781]; CIT (BioGRID) [PMID 31586073]; CKS1B (IntAct/BioGRID) [PMID 28514442, 33961781]; CUL1 (IntAct/BioGRID) [PMID 28514442]; EGFL8 (BioGRID) [PMID 33961781]; ENTHD1 (BioGRID) [PMID 33961781]; KRT7 (BioGRID) [PMID 33961781]; LRRK2 (IntAct/BioGRID) [PMID 29513927]; MCM2 (BioGRID) [PMID 25963833]; MFHAS1 (IntAct/BioGRID) [PMID 29513927]; NLN (IntAct/BioGRID) [PMID 28514442, 33961781]; NUP62 (BioGRID) [PMID 33961781]; PPP1CA (IntAct) [PMID 25593058]; PTPRD (IntAct/BioGRID) [PMID 22305495]; RIPPLY3 (BioGRID) [PMID 33961781]; S100A8 (IntAct/BioGRID) [PMID 28514442, 33961781]; SFN (IntAct/BioGRID) [PMID 28514442, 33961781]; SKP2 (IntAct/BioGRID) [PMID 28514442, 33961781]; SNAP29 (IntAct/BioGRID) [PMID 28514442]; TSPAN6 (BioGRID) [PMID 33961781]; UPK1A (BioGRID) [PMID 33961781]; YWHAB (IntAct/BioGRID) [PMID 28514442, 33961781].
SMTNL2 interacts with YWHAE (IntAct/BioGRID) [PMID 28514442, 33961781]; YWHAG (IntAct/BioGRID) [PMID 28514442, 33961781]; YWHAH (IntAct/BioGRID) [PMID 28514442, 33961781]; YWHAQ (IntAct/BioGRID) [PMID 28514442, 33961781]; YWHAZ (IntAct/BioGRID) [PMID 28514442, 33961781]; ZNF154 (BioGRID) [PMID 33961781].